GO term: positive regulation of apoptotic cell clearance
Species: Drosophila melanogaster
Database: Gene Ontology annotations
Description: Any process that activates or increases the frequency, rate or extent of apoptotic cell clearance.
Identifier: GO:2000427
Synonyms: positive regulation of apoptotic cell removal; positive regulation of efferocytosis; positive regulation of programmed cell clearance
Parent terms: is a positive regulation of phagocytosis; is a regulation of apoptotic cell clearance
Regulates: positively regulates apoptotic cell clearance
Aspect: biological process
Evidence codes: IDA direct assay; IMP mutant phenotype

Genes annotated directly (4):
- Bfc (Booster for Crq): acts upstream of, IMP PMID:34860835
- CaBP1 (calcium-binding protein 1): involved in, IDA PMID:22158613; IMP PMID:22158613
- prtp (pretaporter): involved in, IMP PMID:22158613
- srp (serpent): acts upstream of, IMP PMID:34860835
